# PROADIFEN HYDROCHLORIDE

Organism: Homo sapiens
Source: DGIdb

Targets (4):
- AR (androgen receptor): DTC
- ATXN2 (ataxin 2): DTC
- CYP3A4 (cytochrome P450 family 3 subfamily A member 4): DTC
- KCNH2 (potassium voltage-gated channel subfamily H member 2): DTC
